Phenotype: absent CD8-positive, alpha-beta T cells
Species: Mus musculus
Database: Mouse Genome Informatics, Mammalian Phenotype annotations of single-gene genotypes
Description: lack of the set of single-positive T cells that express CD8 on their surface
Identifier: MP:0000727
Synonyms: absence of CD4-8+ Cells; absence of CD4-8+ cells; absent CD4-8+ T cells; absent CD8+ T cells; Loss of CD4-8+ cells
Parent terms: is a decreased CD8-positive, alpha-beta T cell number

Genes whose perturbation gives this phenotype (10):
- Itpkb (inositol 1,4,5-trisphosphate 3-kinase B): Itpkb<tm1Ssch>/Itpkb<tm1Ssch> PMID:14517551
- Tap2 (transporter 2, ATP-binding cassette, sub-family B (MDR/TAP)): Tap2<jas>/Tap2<jas>; Tap2<m1Btlr>/Tap2<m1Btlr>
- Dclre1c (DNA cross-link repair 1C): Dclre1c<m1Brck>/Dclre1c<m1Brck> PMID:24069355
- Cd3e (CD3 antigen, epsilon polypeptide): Cd3e<tm1Mal>/Cd3e<tm1Mal> PMID:12065839
- Zap70 (zeta-chain (TCR) associated protein kinase): Zap70<m1Btlr>/Zap70<m1Btlr>
- Cd8a (CD8 subunit alpha): Cd8a<tm1Mak>/Cd8a<tm1Mak> PMID:1673361
- Lat (linker for activation of T cells): Lat<tm2.1Mal>/Lat<tm2.1Mal> PMID:12970761; Lat<tm3.1Mal>/Lat<tm3.1Mal> PMID:12970761; Lat<tm4.1Mal>/Lat<tm4.1Mal> PMID:12970761
- Tap1 (transporter 1, ATP-binding cassette, sub-family B (MDR/TAP)): Tap1<tm1Arp>/Tap1<tm1Arp> PMID:1473153
- B2m (beta-2 microglobulin): B2m<tm1Unc>/B2m<tm1Unc> PMID:2112266; B2m<tm1Unc>/B2m<tm1Unc> PMID:16493087
- Lig4 (ligase IV, DNA, ATP-dependent): Lig4<tiny>/Lig4<tiny>
